Gene set: PMC5733474 F2
Species: Homo sapiens
Database: Enrichr library PFOCR Pathways 2023
Study: PMC5733474
Set type: genes read from a pathway figure of a published paper
Resource: https://pfocr.wikipathways.org/

Genes (13):
BAD, PPP2R5D, GYS1, RRAS, HSP90B1, TSC2, GDF15, NFKBIE, PTEN, MTOR, TP53, NANOG, RHEB
